Organism: Homo sapiens
Source: Harmonizome dataset NURSA Protein-Protein Interactions
Set type: interacting protein
Association: protein-protein associations by co-occurrence of proteins in complexes recovered using IP-MS
Measurement: protein complex by immuno-precipitation followed by mass spectrometry

Genes (1):
DDX56

Gene set: PIAS2
protein inhibitor of activated STAT, 2. This gene encodes a member of the protein inhibitor of activated STAT (PIAS) family. PIAS proteins function as SUMO E3 ligases and play important roles in many cellular processes by mediating the sumoylation of target proteins. Alternatively spliced transcript variants encoding multiple isoforms have been observed for this gene. Isoforms of the encoded protein enhance the sumoylation of specific target proteins including the p53 tumor suppressor protein, c-Jun, and the androgen receptor. A pseudogene of this gene is located on the short arm of chromosome 4. The symbol MIZ1 has also been associated with ZBTB17 which is a different gene located on chromosome 1. [provided by RefSeq, Aug 2011] (NCBI Entrez Gene Database, 9063)
Link: http://www.ncbi.nlm.nih.gov/gene/9063
